Organism: Homo sapiens
Source: miEAA, NPInter mature

microRNAs (98):
hsa-miR-891b hsa-miR-590-3p hsa-miR-505-3p hsa-miR-302c-3p hsa-miR-1909-3p hsa-miR-127-5p hsa-miR-133b hsa-miR-212-5p hsa-miR-221-3p hsa-miR-372-3p hsa-miR-130b-3p hsa-miR-29a-3p hsa-miR-182-3p hsa-miR-96-3p hsa-miR-217-5p hsa-miR-526b-3p hsa-miR-600 hsa-miR-302a-3p hsa-miR-20a-3p hsa-miR-16-2-3p hsa-miR-1292-5p hsa-miR-204-3p hsa-miR-1271-5p hsa-miR-4295 hsa-miR-373-3p
hsa-miR-548p hsa-miR-211-3p hsa-miR-155-3p hsa-miR-17-3p hsa-miR-431-5p hsa-miR-106a-3p hsa-miR-20b-3p hsa-miR-21-3p hsa-miR-3122 hsa-miR-148b-3p hsa-miR-216a-3p hsa-miR-520e-3p hsa-miR-520a-3p hsa-miR-1322 hsa-miR-223-3p hsa-miR-920 hsa-miR-520d-3p hsa-miR-3121-3p hsa-miR-548q hsa-miR-3120-3p hsa-miR-548u hsa-miR-517b-3p hsa-miR-93-3p hsa-miR-19a-3p hsa-miR-144-3p
hsa-miR-519a-3p hsa-miR-520b-3p hsa-miR-19b-1-5p hsa-miR-302e hsa-miR-148a-3p hsa-miR-34c-3p hsa-miR-199a-3p hsa-miR-301a-3p hsa-miR-1283 hsa-miR-106b-3p hsa-miR-4300 hsa-miR-421 hsa-miR-885-3p hsa-miR-520c-3p hsa-miR-1231 hsa-miR-301b-3p hsa-miR-122-3p hsa-miR-524-3p hsa-miR-152-3p hsa-miR-302d-3p hsa-miR-3666 hsa-miR-302b-3p hsa-miR-519c-3p hsa-miR-3129-5p hsa-miR-323a-3p
hsa-miR-410-3p hsa-miR-4458 hsa-miR-3156-5p hsa-miR-199b-3p hsa-miR-4500 hsa-miR-519b-3p hsa-miR-545-3p hsa-miR-542-3p hsa-miR-4307 hsa-miR-425-3p hsa-miR-519d-3p hsa-miR-9-3p hsa-miR-132-3p hsa-miR-454-3p hsa-miR-4299 hsa-miR-3163 hsa-miR-802 hsa-miR-1244 hsa-miR-130a-3p hsa-miR-665 hsa-miR-876-3p hsa-miR-455-3p hsa-miR-195-3p

microRNA set: TAPT1
